Organism: Saccharomyces cerevisiae S288C
Source: Gene Ontology annotations
Aspect: biological process
Evidence codes: IEA electronic annotation; IMP mutant phenotype; NAS non-traceable author statement

Genes annotated directly (12):
- ECO1 (Eco1p): involved in, IMP PMID:32032532
- KRE29 (Smc5-Smc6 complex subunit KRE29): involved in, NAS PMID:27564449
- MMS21 (SUMO ligase MMS21): involved in, NAS PMID:27564449
- NSE1 (Smc5-Smc6 complex subunit NSE1): involved in, NAS PMID:27564449
- NSE3 (Smc5-Smc6 complex subunit NSE3): involved in, NAS PMID:27564449
- NSE4 (Smc5-Smc6 complex subunit NSE4): involved in, NAS PMID:27564449
- NSE5 (Smc5-Smc6 complex subunit NSE5): involved in, NAS PMID:27564449
- PDS5 (sister chromatid cohesion factor PDS5): involved in, IMP PMID:32032532
- RAD61 (Rad61p): involved in, IMP PMID:32032532
- SCC2 (cohesin-loading factor complex subunit SCC2): involved in, IEA
- SMC5 (DNA repair ATPase SMC5): involved in, NAS PMID:27564449
- SMC6 (DNA repair protein SMC6): involved in, NAS PMID:27564449

Complexes and other annotated entities (1):
- SMC5-SMC6 SUMO ligase complex: involved in, NAS PMID:27564449

GO term: chromatin looping
A chromatin organization process that starts with the loading of an extrusion motor (by an SMC family complex) onto the chromatin, followed by chromatin extrusion that stops at loop anchoring sites on the chromosome.
Identifier: GO:0140588
Synonyms: chromatin loop assembly; DNA loop extrusion
Parent terms: is a chromatin organization
